Leydig cell proliferation
Rattus norvegicus, Gene Ontology annotations

The multiplication or reproduction of Leydig cells, resulting in the expansion of a cell population. Leydig cells are interstitial cells located adjacent to the seminiferous tubules in the testis which produce testosterone.

Identifier: GO:0160024
Parent terms: is a cell population proliferation
Aspect: biological process
Evidence codes: ISO sequence orthology

Genes annotated directly (1):
- Nmb (neuromedin B): involved in, ISO
